RHBDD1 (Homo sapiens): relations recorded in curated interaction databases

RHBDD1 interacts with A1BG (BioGRID) [PMID 33961781]; A2M (BioGRID) [PMID 33961781]; A2ML1 (BioGRID) [PMID 33961781]; AAAS (BioGRID) [PMID 36857408]; ABCB5 (BioGRID) [PMID 33961781]; ACBD3 (BioGRID) [PMID 31177093]; ACBD5 (BioGRID) [PMID 31177093]; ACP3 (BioGRID) [PMID 33961781]; ACSL3 (BioGRID) [PMID 31177093]; AHNAK (BioGRID) [PMID 31177093]; AHSG (BioGRID) [PMID 33961781]; ALB (BioGRID) [PMID 33961781]; ALDH3A2 (BioGRID) [PMID 31177093]; ANKLE2 (BioGRID) [PMID 31177093]; APBB1 (BioGRID) [PMID 31177093]; APCS (BioGRID) [PMID 33961781]; APOB (BioGRID) [PMID 33961781]; ARCN1 (BioGRID) [PMID 31177093]; ARHGAP1 (BioGRID) [PMID 31177093]; ARL6IP5 (BioGRID) [PMID 31177093]; ARSL (BioGRID) [PMID 33961781]; ATL1 (BioGRID) [PMID 31177093]; AUP1 (BioGRID) [PMID 31177093]; AZU1 (BioGRID) [PMID 33961781]; B3GNT8 (BioGRID) [PMID 33961781].
RHBDD1 interacts with BAZ1B (BioGRID) [PMID 31177093]; BCAP31 (BioGRID) [PMID 31177093]; BCLAF1 (BioGRID) [PMID 31177093]; BPI (BioGRID) [PMID 33961781]; BRI3BP (BioGRID) [PMID 31177093]; BSCL2 (BioGRID) [PMID 33961781]; BTNL8 (BioGRID) [PMID 26186194, 33961781]; C1QC (BioGRID) [PMID 33961781]; C2CD2 (BioGRID) [PMID 31177093]; C3 (BioGRID) [PMID 33961781]; C8G (BioGRID) [PMID 33961781]; C9 (BioGRID) [PMID 33961781]; CALML3 (BioGRID) [PMID 33961781]; CALML5 (BioGRID) [PMID 33961781]; CAMLG (BioGRID) [PMID 31177093]; CANT1 (BioGRID) [PMID 31177093]; CARTPT (BioGRID) [PMID 33961781]; CBR1 (BioGRID) [PMID 33961781]; CCDC47 (BioGRID) [PMID 31177093, 35271311]; CD2AP (BioGRID) [PMID 31177093]; CDKAL1 (BioGRID) [PMID 31177093]; CEACAM8 (BioGRID) [PMID 33961781]; CFH (BioGRID) [PMID 33961781]; CGRRF1 (IntAct/BioGRID) [PMID 32296183]; CHD7 (BioGRID) [PMID 31177093].
RHBDD1 interacts with CHI3L1 (BioGRID) [PMID 33961781]; CHRNA4 (BioGRID) [PMID 33961781]; CHRNB1 (BioGRID) [PMID 33961781]; CHRNB4 (BioGRID) [PMID 33961781]; CISD2 (BioGRID) [PMID 31177093]; CKAP4 (BioGRID) [PMID 31177093]; CLCC1 (BioGRID) [PMID 31177093, 36857408]; CLMN (BioGRID) [PMID 31177093]; CMTM5 (IntAct/BioGRID) [PMID 32296183]; COPA (BioGRID) [PMID 36857408]; COPB1 (BioGRID) [PMID 36857408]; COPB2 (BioGRID) [PMID 36857408]; COPG2 (BioGRID) [PMID 31177093, 36857408]; CORO1B (BioGRID) [PMID 31177093]; COX4I1 (BioGRID) [PMID 33961781]; CP (BioGRID) [PMID 33961781]; CPA4 (BioGRID) [PMID 33961781]; CREB3L1 (IntAct/BioGRID) [PMID 32296183]; CSDE1 (BioGRID) [PMID 31177093]; CTLA4 (BioGRID) [PMID 33961781]; CTSA (BioGRID) [PMID 32296183]; CTSG (BioGRID) [PMID 33961781]; CTSH (BioGRID) [PMID 33961781]; CTTN (BioGRID) [PMID 31177093]; CYB5R3 (BioGRID) [PMID 31177093].
RHBDD1 interacts with DAPK1 (IntAct/BioGRID) [PMID 29513927]; DDRGK1 (BioGRID) [PMID 31177093]; DHCR7 (BioGRID) [PMID 31177093]; DNAJC1 (BioGRID) [PMID 31177093]; DNAJC16 (BioGRID) [PMID 31177093]; EDEM1 (BioGRID) [PMID 32423001]; EEF1A1 (BioGRID) [PMID 26300397]; EFHD2 (BioGRID) [PMID 31177093]; EHBP1 (BioGRID) [PMID 31177093]; EIF2AK3 (BioGRID) [PMID 31177093]; EIF5 (BioGRID) [PMID 31177093]; ELANE (BioGRID) [PMID 33961781]; EMC4 (BioGRID) [PMID 36857408]; EMC7 (BioGRID) [PMID 31177093]; EMD (BioGRID) [PMID 31177093]; ENTREP1 (IntAct/BioGRID) [PMID 26186194, 28514442, 33961781]; ENTREP3 (IntAct/BioGRID) [PMID 28514442]; EPB41L2 (BioGRID) [PMID 31177093]; EPB41L3 (BioGRID) [PMID 31177093]; ESYT1 (BioGRID) [PMID 31177093, 36857408]; ESYT2 (BioGRID) [PMID 31177093]; FAF2 (BioGRID) [PMID 31177093]; FAM8A1 (BioGRID) [PMID 33961781]; FBXO25 (BioGRID) [PMID 23940030]; FGA (BioGRID) [PMID 33961781].
RHBDD1 interacts with FGB (BioGRID) [PMID 33961781]; FGG (BioGRID) [PMID 33961781]; FN1 (BioGRID) [PMID 33961781]; FNDC3A (BioGRID) [PMID 31177093]; FUT3 (BioGRID) [PMID 33961781]; GABRG2 (BioGRID) [PMID 33961781]; GC (BioGRID) [PMID 33961781]; GCA (BioGRID) [PMID 33961781]; GEMIN5 (BioGRID) [PMID 31177093]; GM2A (BioGRID) [PMID 33961781]; GOLGB1 (BioGRID) [PMID 31177093]; GORASP2 (BioGRID) [PMID 36857408]; GPAT3 (BioGRID) [PMID 31177093]; GPAT4 (BioGRID) [PMID 31177093]; GPSM3 (BioGRID) [PMID 26300397]; GRAMD1A (BioGRID) [PMID 31177093]; GRAMD1B (BioGRID) [PMID 31177093]; GSDMA (BioGRID) [PMID 33961781]; GYPC (IntAct/BioGRID) [PMID 32296183]; H1-2 (BioGRID) [PMID 31177093]; HK3 (BioGRID) [PMID 33961781]; HNRNPL (BioGRID) [PMID 28611215]; HPX (BioGRID) [PMID 33961781]; HRG (BioGRID) [PMID 33961781]; HTR3C (BioGRID) [PMID 26186194, 33961781].
RHBDD1 interacts with IGF2R (BioGRID) [PMID 31177093]; IGHM (BioGRID) [PMID 33961781]; IGLC2 (BioGRID) [PMID 33961781]; IGLL5 (BioGRID) [PMID 33961781]; INF2 (BioGRID) [PMID 31177093]; IP6K1 (BioGRID) [PMID 31177093]; IRS4 (BioGRID) [PMID 36857408]; ITGAM (BioGRID) [PMID 33961781]; ITGB1 (BioGRID) [PMID 31177093]; ITGB2 (BioGRID) [PMID 33961781]; ITIH1 (BioGRID) [PMID 33961781]; ITIH2 (BioGRID) [PMID 33961781]; ITIH4 (BioGRID) [PMID 33961781]; IVL (BioGRID) [PMID 33961781]; JMJD1C (BioGRID) [PMID 31177093]; JPH1 (BioGRID) [PMID 31177093]; KCNA2 (BioGRID) [PMID 33961781]; KCNA5 (BioGRID) [PMID 33961781]; KCNA6 (BioGRID) [PMID 26186194]; KCNC4 (IntAct/BioGRID) [PMID 28514442, 33961781]; KDELR1 (BioGRID) [PMID 33961781]; KNG1 (BioGRID) [PMID 33961781]; KRT18 (BioGRID) [PMID 31177093]; KTN1 (BioGRID) [PMID 31177093]; LARP1 (BioGRID) [PMID 31177093].
RHBDD1 interacts with LBR (BioGRID) [PMID 31177093]; LCN2 (BioGRID) [PMID 33961781]; LCP1 (BioGRID) [PMID 33961781]; LDLRAD1 (BioGRID) [PMID 33961781]; LEMD3 (BioGRID) [PMID 31177093, 36857408]; LGALS7 (BioGRID) [PMID 33961781]; LGALS7B (BioGRID) [PMID 33961781]; LNPK (BioGRID) [PMID 31177093]; LPCAT2 (IntAct/BioGRID) [PMID 32296183]; LRRC59 (BioGRID) [PMID 31177093]; LRRK2 (IntAct/BioGRID) [PMID 29513927]; LSG1 (BioGRID) [PMID 31177093]; LTF (BioGRID) [PMID 33961781]; LYSMD3 (BioGRID) [PMID 31177093]; MACF1 (BioGRID) [PMID 26300397]; MACO1 (BioGRID) [PMID 31177093]; MANSC1 (IntAct/BioGRID) [PMID 28514442]; MAP4 (BioGRID) [PMID 31177093]; MARCHF4 (BioGRID) [PMID 33961781]; MCOLN2 (BioGRID) [PMID 33961781]; MFHAS1 (IntAct/BioGRID) [PMID 29513927]; MKI67 (BioGRID) [PMID 31177093]; MMGT1 (BioGRID) [PMID 31177093]; MMP8 (BioGRID) [PMID 33961781]; MMP9 (BioGRID) [PMID 33961781].
RHBDD1 interacts with MNDA (BioGRID) [PMID 33961781]; MPO (BioGRID) [PMID 33961781]; MTDH (BioGRID) [PMID 31177093]; MXRA7 (BioGRID) [PMID 31177093]; MYLK (BioGRID) [PMID 36736316]; MYO1F (BioGRID) [PMID 33961781]; NCF1 (BioGRID) [PMID 33961781]; NDC1 (BioGRID) [PMID 31177093, 36857408]; NDUFA4 (BioGRID) [PMID 26300397]; NOTCH2 (BioGRID) [PMID 31177093]; NOX1 (IntAct/BioGRID) [PMID 28514442]; NPLOC4 (BioGRID) [PMID 31177093]; NRSN1 (BioGRID) [PMID 33961781]; NSDHL (IntAct/BioGRID) [PMID 31177093, 32296183]; NUP153 (BioGRID) [PMID 31177093]; NUP214 (BioGRID) [PMID 31177093]; OLFM4 (BioGRID) [PMID 33961781]; OR10H2 (BioGRID) [PMID 33961781]; OR2G6 (BioGRID) [PMID 33961781]; OR2M7 (BioGRID) [PMID 33961781]; OR2W3 (BioGRID) [PMID 33961781]; OR4N2 (BioGRID) [PMID 33961781]; OR5H1 (BioGRID) [PMID 33961781]; OR6M1 (BioGRID) [PMID 33961781]; ORM1 (BioGRID) [PMID 33961781].
RHBDD1 interacts with ORM2 (BioGRID) [PMID 33961781]; OSBPL8 (BioGRID) [PMID 31177093]; PALD1 (BioGRID) [PMID 31177093]; PCDH10 (BioGRID) [PMID 33961781]; PCDHGB5 (BioGRID) [PMID 33961781]; PDAP1 (BioGRID) [PMID 31177093]; PDCD6 (BioGRID) [PMID 26300397]; PDE3A (BioGRID) [PMID 31177093]; PDLIM1 (BioGRID) [PMID 31177093]; PDLIM5 (BioGRID) [PMID 31177093]; PDZD8 (BioGRID) [PMID 31177093]; PEF1 (BioGRID) [PMID 33961781]; PGAM5 (BioGRID) [PMID 36857408]; PGRMC1 (BioGRID) [PMID 31177093]; PGRMC2 (BioGRID) [PMID 31177093]; PI4K2A (BioGRID) [PMID 33961781]; PIGN (BioGRID) [PMID 33961781]; PKMYT1 (BioGRID) [PMID 31177093]; PLA2G4A (BioGRID) [PMID 31177093]; PLA2G4D (BioGRID) [PMID 33961781]; PLBD1 (BioGRID) [PMID 33961781]; PLEKHB2 (IntAct/BioGRID) [PMID 32296183]; PLG (BioGRID) [PMID 33961781]; POF1B (BioGRID) [PMID 33961781]; POM121C (BioGRID) [PMID 31177093].
RHBDD1 interacts with POR (BioGRID) [PMID 31177093]; PPIB (BioGRID) [PMID 33961781]; PPP2R5A (BioGRID) [PMID 33961781]; PPP2R5B (BioGRID) [PMID 33961781]; PPP2R5C (BioGRID) [PMID 33961781]; PPP2R5D (BioGRID) [PMID 33961781]; PREB (BioGRID) [PMID 31177093]; PRMT5 (BioGRID) [PMID 26300397]; PRR11 (BioGRID) [PMID 31177093]; PRRC2A (BioGRID) [PMID 31177093]; PRTN3 (BioGRID) [PMID 33961781]; PSMD10 (BioGRID) [PMID 33961781]; PTPN1 (BioGRID) [PMID 31177093]; RAB3GAP2 (BioGRID) [PMID 31177093]; RABL3 (BioGRID) [PMID 31177093]; RANBP2 (BioGRID) [PMID 31177093]; RANGAP1 (BioGRID) [PMID 31177093]; RNF185 (IntAct/BioGRID) [PMID 28514442, 33961781]; RNF4 (BioGRID) [PMID 29180619]; RNF5 (IntAct/BioGRID) [PMID 32296183, 33961781]; RPL24 (BioGRID) [PMID 31177093]; RRBP1 (BioGRID) [PMID 31177093]; RTN4 (BioGRID) [PMID 31177093]; RXFP1 (BioGRID) [PMID 33961781]; S100A7 (BioGRID) [PMID 33961781].
RHBDD1 interacts with S100A7A (BioGRID) [PMID 33961781]; S100A8 (BioGRID) [PMID 33961781]; S100A9 (BioGRID) [PMID 33961781]; S100P (BioGRID) [PMID 33961781]; SCML2 (BioGRID) [PMID 31177093]; SEC16A (BioGRID) [PMID 31177093]; SEC22B (IntAct/BioGRID) [PMID 31177093, 32296183]; SEC23IP (BioGRID) [PMID 31177093]; SEC24A (BioGRID) [PMID 31177093]; SEC24B (BioGRID) [PMID 31177093]; SEC61B (BioGRID) [PMID 31177093]; SEC62 (BioGRID) [PMID 31177093]; SEC63 (BioGRID) [PMID 31177093]; SERPINA1 (BioGRID) [PMID 33961781]; SERPINA3 (BioGRID) [PMID 33961781]; SERPINB3 (BioGRID) [PMID 33961781]; SERPINB4 (BioGRID) [PMID 33961781]; SERPINB7 (BioGRID) [PMID 33961781]; SERPIND1 (BioGRID) [PMID 33961781]; SERPING1 (BioGRID) [PMID 33961781]; SF3B1 (BioGRID) [PMID 31177093]; SLC17A8 (BioGRID) [PMID 33961781]; SLC33A1 (BioGRID) [PMID 31177093]; SLC66A2 (IntAct/BioGRID) [PMID 32296183]; SLK (BioGRID) [PMID 31177093].
RHBDD1 interacts with SNAP29 (BioGRID) [PMID 31177093, 36857408]; SPCS1 (BioGRID) [PMID 31177093]; SRPRA (BioGRID) [PMID 31177093]; STBD1 (BioGRID) [PMID 31177093]; STIM1 (BioGRID) [PMID 31177093]; STIM2 (BioGRID) [PMID 31177093]; STING1 (BioGRID) [PMID 31177093]; STOM (BioGRID) [PMID 33961781]; STT3B (BioGRID) [PMID 31177093]; STX5 (BioGRID) [PMID 31177093]; SYNE1 (BioGRID) [PMID 31177093]; SYNE2 (BioGRID) [PMID 31177093]; TACSTD2 (BioGRID) [PMID 33961781]; TEX2 (BioGRID) [PMID 31177093]; TEX264 (BioGRID) [PMID 31177093]; TF (BioGRID) [PMID 33961781]; TFIP11 (BioGRID) [PMID 31177093]; TGFA (BioGRID) [PMID 26300397]; TGM1 (BioGRID) [PMID 33961781]; TGM3 (BioGRID) [PMID 33961781]; TGOLN2 (BioGRID) [PMID 35696571]; THRAP3 (BioGRID) [PMID 31177093]; TIPRL (BioGRID) [PMID 31177093]; TLCD5 (BioGRID) [PMID 33961781]; TLN1 (BioGRID) [PMID 31177093].
RHBDD1 interacts with TMC4 (BioGRID) [PMID 33961781]; TMED9 (BioGRID) [PMID 33961781]; TMEM199 (BioGRID) [PMID 31177093]; TMEM209 (BioGRID) [PMID 31177093]; TMEM230 (BioGRID) [PMID 31177093]; TMEM31 (BioGRID) [PMID 33961781]; TMEM42 (IntAct/BioGRID) [PMID 32296183]; TMEM63C (BioGRID) [PMID 33961781]; TMEM86B (IntAct/BioGRID) [PMID 32296183]; TMIE (BioGRID) [PMID 32296183]; TMPO (BioGRID) [PMID 31177093]; TMX1 (BioGRID) [PMID 31177093]; TMX4 (BioGRID) [PMID 31177093]; TOR1AIP1 (BioGRID) [PMID 31177093]; TOR1AIP2 (BioGRID) [PMID 31177093]; TOX4 (BioGRID) [PMID 31177093]; TPTE2 (IntAct/BioGRID) [PMID 28514442]; TRIM13 (BioGRID) [PMID 31177093]; TRIP11 (BioGRID) [PMID 31177093]; TRPM7 (BioGRID) [PMID 31177093]; TTR (BioGRID) [PMID 33961781]; TUBA1A (BioGRID) [PMID 26300397]; TUFM (BioGRID) [PMID 26300397]; TYMP (BioGRID) [PMID 33961781]; UBA1 (IntAct) [PMID 25260751].
RHBDD1 interacts with UBC (BioGRID) [PMID 31177093]; UBE2J1 (BioGRID) [PMID 31177093]; UBE2N (IntAct) [PMID 25260751]; UBE2V1 (IntAct) [PMID 25260751]; UBXN4 (BioGRID) [PMID 31177093]; USE1 (BioGRID) [PMID 31177093]; VAMP3 (BioGRID) [PMID 31177093]; VANGL1 (BioGRID) [PMID 31177093]; VANGL2 (BioGRID) [PMID 31177093]; VAPA (BioGRID) [PMID 31177093]; VAPB (BioGRID) [PMID 31177093]; VCP (BioGRID) [PMID 27407164, 31177093, 36857408]; VCPIP1 (BioGRID) [PMID 31177093]; VIM (BioGRID) [PMID 33961781]; VRK2 (BioGRID) [PMID 31177093, 36857408]; VTN (BioGRID) [PMID 33961781]; WWOX (BioGRID) [PMID 31177093]; XRN1 (BioGRID) [PMID 31177093]; YIPF3 (BioGRID) [PMID 33961781]; YKT6 (BioGRID) [PMID 31177093]; YLPM1 (BioGRID) [PMID 31177093]; ZC3HAV1 (BioGRID) [PMID 31177093].